Organism: Homo sapiens
Source: Enrichr library Enrichr Libraries Most Popular Genes
Set type: genes that appear most often in gene set libraries or data types
Resource: http://amp.pharm.mssm.edu/Enrichr

Genes (106):
AKT1, CALM1, CHUK, CREB1, EGF, EGFR, ERBB2, FGF1, FGF10, FGF16, FGF17, FGF18, FGF2, FGF20, FGF22, FGF23, FGF3, FGF4, FGF5, FGF6, FGF8, FGF9, FGFR1, FGFR2, FGFR3,
FRS2, FYN, GRB2, HBEGF, HRAS, KRAS, MAP2K1, MAPK1, MAPK3, NRAS, PIK3CA, PIK3R1, POLR2E, POLR2F, POLR2H, POLR2K, POLR2L, PPP2CA, PPP2CB, PPP2R1A, PPP2R1B, PPP2R5A, PPP2R5B, PPP2R5C, PPP2R5D,
PPP2R5E, PRKACA, PSMA1, PSMA2, PSMA3, PSMA4, PSMA5, PSMA6, PSMA7, PSMA8, PSMB1, PSMB10, PSMB11, PSMB2, PSMB3, PSMB4, PSMB5, PSMB6, PSMB7, PSMB8, PSMB9, PSMC1, PSMC2, PSMC3, PSMC4,
PSMC5, PSMC6, PSMD1, PSMD10, PSMD11, PSMD12, PSMD13, PSMD14, PSMD2, PSMD3, PSMD4, PSMD5, PSMD6, PSMD7, PSMD8, PSMD9, PSME1, PSME2, PSME3, PSME4, PSMF1, PTPN11, RBX1, RPS27A, SHC1,
SOS1, SRC, UBA52, UBB, UBC, YWHAB

Gene set: Reactome 2016
